microRNA: gga-miR-6685-5p
Species: Gallus gallus
Database: miRDB v6.0
Method: targets predicted by MirTarget, scored from 50 to 100; a score above 80 is most likely real

Predicted targets, score 80 to 90 (43):
RNF24, SIK3, TNPO1, MAP9, IPO7, JAKMIP2, CD274, SNX4, CA8, FBLN2, SERPINE2, DKK2, SLC38A9, SMCHD1, MLC1, CIMIP1, DCUN1D3, KERA, MBTPS2, TCP11, QSER1, EXT1, XKR6, DNAL1, PAK1,
CSMD1, ZER1, RMI1, MEOX2, DLG5, FRS2, SSBP2, RIF1, STARD4, MSL2, HMP19, NTRK2, COMMD10, ZCCHC2, ZC3H12C, DIP2B, LOC419080, OSBPL6

Predicted targets, score 90 to 100 (16):
IREB2 UTS2B VWA9 FAM3C MBNL1 CGRRF1 TFCP2L1 ADGRB3 UBE2D3 SLC35G1 PLEKHG4 ATP9B CRISPLD1 NAP1L1 LYN VSTM2A

Transcript models since retired from RefSeq, score 80 or more (37):
NM_001031443, XM_004949075, XM_004949076, XM_004949811, XM_015273600, XM_015276104, XM_015276311, XM_015276312, XM_015276313, XM_015276314, XM_015276578, XM_015276895, XM_015277030, XM_015277386, XM_015279477, XM_015279485, XM_015280436, XM_015280618, XM_015280856, XM_015283699, XM_015284687, XM_015284688, XM_015284689, XM_015284690, XM_015286928,
XM_015287081, XM_015287082, XM_015287083, XM_015287084, XM_015293564, XM_015294823, XM_015298229, XM_015298231, XM_015298628, XM_015300112, XM_422162, XM_424482
